Organism: Homo sapiens
Source: Gene Ontology annotations
Aspect: biological process
Evidence codes: IBA biological aspect of ancestor; IDA direct assay; IEA electronic annotation

Genes annotated directly (4):
- SLC25A10 (solute carrier family 25 member 10): involved in, IEA
- TKT (transketolase): involved in, IDA PMID:9611778
- PCK1 (phosphoenolpyruvate carboxykinase 1): involved in, IEA
- TPI1 (triosephosphate isomerase 1): involved in, IDA PMID:18562316; IBA

GO term: glyceraldehyde-3-phosphate biosynthetic process
The chemical reactions and pathways resulting in the formation of glyceraldehyde-3-phosphate, an important intermediate in glycolysis.
Identifier: GO:0046166
Synonyms: glyceraldehyde 3-phosphate biosynthesis; glyceraldehyde 3-phosphate biosynthetic process; glyceraldehyde-3-phosphate anabolism; glyceraldehyde-3-phosphate biosynthesis; glyceraldehyde-3-phosphate formation; glyceraldehyde-3-phosphate synthesis
Parent terms: is a glyceraldehyde-3-phosphate metabolic process; is a aldehyde biosynthetic process; is a organophosphate biosynthetic process; is a carbohydrate derivative biosynthetic process
